microRNA set: protein deamination (GO:0018277)
Species: Rattus norvegicus
Database: miEAA, GO Annotations indirect mature

microRNAs (2):
- rno-miR-181a-5p
- rno-miR-218a-5p
